# pyochelin biosynthetic process

Organism: Pseudomonas aeruginosa PAO1
Source: Gene Ontology annotations
Aspect: biological process
Evidence codes: IDA direct assay; IMP mutant phenotype

The chemical reactions and pathways resulting in the formation of the siderochrome pyochelin (2-(2-o-hydroxyphenyl-2-thiazolin-4-yl)-3-methylthiazolidine-4-carboxylic acid).

Genes annotated directly (3):
- pchC (pyochelin biosynthetic protein PchC): involved in, IMP PMID:15375116
- pchA (salicylate biosynthesis isochorismate synthase): involved in, IDA PMID:12624097
- pchB (isochorismate-pyruvate lyase): involved in, IDA PMID:7500944

Identifier: GO:0042864
Synonyms: pyochelin anabolism; pyochelin biosynthesis; pyochelin formation; pyochelin synthesis
Parent terms: is a siderophore biosynthetic process; is a sulfur compound biosynthetic process; is a phenol-containing compound biosynthetic process; is a carboxylic acid biosynthetic process
